signal peptidase complex
Homo sapiens, Gene Ontology annotations

A protein complex that is located in the endoplasmic reticulum membrane and cleaves the signal sequence from precursor proteins following their transport out of the cytoplasmic space.

Identifier: GO:0005787
Parent terms: is a membrane protein complex; is a endoplasmic reticulum protein-containing complex; is a serine-type endopeptidase complex; part of endoplasmic reticulum membrane
Aspect: cellular component
Evidence codes: IBA biological aspect of ancestor; IDA direct assay; IEA electronic annotation; IPI physical interaction; TAS traceable author statement

Genes annotated directly (6):
- SEC11C (SEC11 homolog C, signal peptidase complex subunit): part of, IDA PMID:34388369; IPI PMID:34388369; IBA; IEA
- SEC11A (SEC11 homolog A, signal peptidase complex subunit): part of, IDA PMID:34388369; IPI PMID:34388369; IBA; IEA
- SPCS2 (signal peptidase complex subunit 2): part of, IPI PMID:34388369; IEA; IBA
- SPCS3 (signal peptidase complex subunit 3): part of, IPI PMID:34388369; IEA; IBA
- SPCS1 (signal peptidase complex subunit 1): part of, IPI PMID:34388369; TAS PMID:8632014; IEA; IBA
- SEC11B (SEC11 homolog B, signal peptidase complex subunit (pseudogene)): part of, IBA
